# GOBP_NEGATIVE_REGULATION_OF_RECEPTOR_MEDIATED_ENDOCYTOSIS

Organism: Homo sapiens
Source: MSigDB 2026.2.Hs, GO biological process

negative regulation of receptor-mediated endocytosis

Members (31):
MIR27B, MIR185, WDR54, ABCA2, ANKRD13B, MTMR2, UNC119, RAC1, PICALM, MIR205, SDCBP, UBQLN2, NECAB2, ARF6, ANXA2, APOC3, MIR17, NEU3, MIR199A1, PCSK9, ANKRD13A, ATXN2, DLG4, LRPAP1, SH3GL3,
APOC2, ANKRD13D, RIN3, B2M, APOC1, ADIPOQ

Exact source: GO:0048261
